Organism: Homo sapiens
Source: TFLink, small- and large-scale evidence (part 1 of 2)

Targets (6952):
AAAS, AACS, AAMDC, AAMP, AAR2, AARS2, AARSD1, AASDH, AASDHPPT, AATF, ABAT, ABCA10, ABCA12, ABCA2, ABCA3, ABCA4, ABCA7, ABCB10, ABCB7, ABCB8, ABCB9, ABCC3, ABCC5, ABCC8, ABCC9,
ABCD4, ABCF3, ABHD11, ABHD12, ABHD14A, ABHD14A-ACY1, ABHD14B, ABHD15, ABHD17C, ABHD3, ABHD5, ABI2, ABITRAM, ABLIM1, ABLIM2, ABLIM3, ABR, ACAA1, ACACA, ACACB, ACAD10, ACAD8, ACADL, ACADM, ACADSB,
ACADVL, ACAP3, ACAT2, ACBD4, ACBD5, ACBD6, ACCS, ACCSL, ACD, ACER2, ACHE, ACIN1, ACLY, ACO2, ACOT11, ACOT13, ACOT2, ACOT4, ACOT7, ACOT8, ACOX1, ACP1, ACP2, ACP3, ACP6,
ACSF2, ACSL3, ACSL5, ACSL6, ACTA2, ACTB, ACTG1, ACTL6A, ACTMAP, ACTN1, ACTN4, ACTR3, ACTR3C, ACTR6, ACVR1, ACVR1B, ACVR1C, ACVRL1, ACY1, ACYP1, ACYP2, ADA, ADAM11, ADAM12, ADAM15,
ADAM19, ADAM22, ADAMTS1, ADAMTS10, ADAMTS15, ADAMTS17, ADAMTS18, ADAMTS3, ADAMTS9, ADAMTSL1, ADAMTSL2, ADAMTSL5, ADAP1, ADAP2, ADAT2, ADCY10, ADCY6, ADD1, ADD2, ADD3, ADGRA2, ADGRA3, ADGRB3, ADGRF3, ADGRG1,
ADGRL2, ADGRV1, ADHFE1, ADIG, ADIPOR2, ADISSP, ADK, ADM, ADNP, ADNP2, ADO, ADORA1, ADPGK, ADPRS, ADRA1A, ADRA1D, ADRM1, ADSS2, AEBP1, AFAP1, AFF1, AFF4, AFG1L, AFG2B, AFMID,
AGA, AGAP2, AGAP3, AGBL3, AGBL5, AGER, AGFG1, AGGF1, AGO2, AGO3, AGPAT3, AGPAT4, AGPAT5, AGR2, AGRN, AHCY, AHCYL1, AHCYL2, AHSA1, AHSA2P, AIDA, AIFM1, AIFM3, AIG1, AIMP2,
AIRIM, AK2, AK4, AK7, AK9, AKAP1, AKAP12, AKAP13, AKAP3, AKAP8L, AKIP1, AKIRIN2, AKNA, AKNAD1, AKR1A1, AKR1B1, AKR1C4, AKR1D1, AKT1S1, AKT2, AKT3, AKTIP, ALAD, ALCAM, ALDH1A2,
ALDH1B1, ALDH1L1, ALDH3A2, ALDH3B2, ALDH4A1, ALDH9A1, ALDOA, ALG1, ALG10, ALG10B, ALG14, ALG2, ALG3, ALG5, ALK, ALKAL2, ALKBH2, ALKBH3, ALKBH6, ALKBH7, ALKBH8, ALOX5AP, ALOXE3, ALS2, ALS2CL,
AMACR, AMBRA1, AMD1, AMDHD1, AMIGO3, AMOTL1, AMOTL2, AMPD3, AMZ1, AMZ2, ANAPC13, ANAPC4, ANAPC5, ANAPC7, ANG, ANGEL2, ANGPT2, ANGPTL2, ANGPTL4, ANGPTL6, ANK1, ANK2, ANK3, ANKDD1B, ANKEF1,
ANKFN1, ANKFY1, ANKH, ANKIB1, ANKMY2, ANKRD11, ANKRD12, ANKRD13A, ANKRD13C, ANKRD13C-DT, ANKRD13D, ANKRD16, ANKRD17, ANKRD18A, ANKRD18B, ANKRD20A4P, ANKRD24, ANKRD28, ANKRD34A, ANKRD36, ANKRD36B, ANKRD36C, ANKRD37, ANKRD40, ANKRD42,
ANKRD44, ANKRD46, ANKRD50, ANKRD53, ANKRD54, ANKRD60, ANKRD7, ANKS1B, ANO10, ANO3, ANO6, ANO8, ANP32E, ANPEP, ANTKMT, ANTXR1, ANTXR2, ANXA11, ANXA2, ANXA6, ANXA8L1, AOAH, AOPEP, AOX1, AP1G1,
AP1G2, AP1M1, AP1S1, AP1S2, AP2A1, AP2A2, AP2B1, AP2M1, AP2S1, AP3M1, AP3M2, AP3S1, AP3S2, AP4B1, AP4M1, AP5M1, AP5S1, AP5Z1, APAF1, APBA2, APBB1, APBB2, APBB3, APC, APC2,
APEX1, APH1B, APLP1, APLP2, APMAP, APOC3, APOOL, APP, APRT, APTX, AQP1, AQP10, AQP4, AQP6, AQR, ARAF, ARAP1, ARAP3, ARB2A, ARC, AREL1, ARF4, ARF5, ARFGAP1, ARFIP1,
ARFIP2, ARFRP1, ARG2, ARHGAP11A, ARHGAP11B, ARHGAP12, ARHGAP15, ARHGAP17, ARHGAP21, ARHGAP24, ARHGAP26, ARHGAP27, ARHGAP32, ARHGAP4, ARHGAP5, ARHGDIA, ARHGDIG, ARHGEF10L, ARHGEF12, ARHGEF17, ARHGEF19, ARHGEF25, ARHGEF28, ARHGEF3, ARHGEF37,
ARHGEF4, ARHGEF40, ARHGEF6, ARHGEF7, ARID1A, ARID1B, ARID4A, ARID4B, ARIH1, ARIH2, ARIH2OS, ARK2C, ARK2N, ARL1, ARL10, ARL13B, ARL14EP, ARL16, ARL4A, ARL5B, ARL6IP1, ARL6IP6, ARL8B, ARMC1, ARMC10,
ARMC5, ARMC6, ARMC7, ARMC9, ARMCX4, ARPC1B, ARPC2, ARPC4, ARPC4-TTLL3, ARPC5, ARPC5L, ARPP21, ARRB1, ARRDC2, ARRDC3, ARSB, ARSF, ARSJ, ARSK, ARVCF, AS3MT, ASAH1, ASAP2, ASB15, ASB3,
ASB7, ASCC1, ASCC2, ASCC3, ASDURF, ASH2L, ASIC3, ASIP, ASL, ASMTL, ASNSD1, ASPG, ASPH, ASPHD1, ASPSCR1, ASS1, ASTE1, ASXL1, ASXL2, ATAD1, ATAD2, ATAD2B, ATAD3A, ATAD5, ATAT1,
ATF3, ATF5, ATF6, ATF7, ATF7-NPFF, ATF7IP, ATG10, ATG12, ATG16L1, ATG16L2, ATG3, ATG4A, ATG4B, ATG4C, ATG7, ATL2, ATL3, ATN1, ATOH8, ATOSA, ATOX1, ATP10D, ATP13A1, ATP13A4, ATP1A1,
ATP1A3, ATP1A4, ATP23, ATP2B2, ATP2C1, ATP4A, ATP5F1A, ATP5F1B, ATP5MC1, ATP5MC2, ATP5MC3, ATP5MF, ATP5MF-PTCD1, ATP5MJ, ATP5PB, ATP5PD, ATP6V0B, ATP6V0E1, ATP6V1A, ATP6V1B1, ATP6V1B2, ATP6V1E2, ATP6V1G1, ATP6V1G2, ATP6V1G2-DDX39B,
ATP6V1H, ATP8B2, ATP9B, ATPAF1, ATPAF2, ATR, ATRAID, ATRX, ATXN10, ATXN1L, ATXN2, ATXN2L, ATXN3, ATXN7, ATXN7L1, ATXN7L3, ATXN7L3B, AUP1, AURKAIP1, AUTS2, AVIL, AVL9, AVPI1, AVPR2, AXIN2,
AXL, AZI2, AZIN1, AZIN2, B2M, B3GALNT1, B3GALT4, B3GALT5, B3GAT3, B3GNT2, B4GALT3, B4GALT4, B4GALT5, B4GAT1, B9D1, BAALC, BABAM1, BABAM2, BACH1, BACH2, BAD, BAG4, BAG6, BAHCC1, BAIAP2,
BANF1, BANF2, BANP, BAP1, BARD1, BARHL1, BATF2, BATF3, BAX, BAZ1A, BAZ1B, BAZ2A, BBC3, BBIP1, BBOF1, BBS12, BBS4, BBS9, BBX, BCAP29, BCAR1, BCAR3, BCAS3, BCAT1, BCDIN3D,
BCKDHA, BCKDHB, BCKDK, BCL2L1, BCL2L11, BCL2L2, BCL7B, BCL9, BCL9L, BCO2, BCORL1, BDKRB2, BEAN1, BECN1, BEGAIN, BEND3, BEND7, BEST1, BET1, BET1L, BEX4, BEX5, BFAR, BHLHA15, BHLHE40,
BICD1, BICRA, BICRAL, BIN3, BIRC2, BIRC5, BIVM, BIVM-ERCC5, BKGD, BLCAP, BLK, BLOC1S1, BLOC1S5, BLOC1S5-TXNDC5, BLOC1S6, BLVRB, BMF, BMP1, BMP2K, BMP7, BMPER, BMS1, BNIP1, BNIP2, BOD1L1,
BOLA1, BOP1, BORA, BORCS7, BORCS7-ASMT, BPGM, BPHL, BPNT2, BPTF, BRAP, BRAT1, BRCA1, BRCA2, BRD1, BRD2, BRF1, BRF2, BRI3, BRINP3, BRIP1, BRIX1, BRK1, BRMS1L, BROX, BRPF3,
BRSK2, BSCL2, BSG, BTAF1, BTBD10, BTBD7, BTBD8, BTF3L4, BTK, BTN2A1, BTN3A2, BUB1, BUB1B, BUB3, BUD23, BUD31, BYSL, BZW2, C10orf143, C10orf53, C11orf21, C11orf65, C11orf68, C11orf71, C11orf96,
C11orf98, C12orf42, C12orf43, C12orf57, C12orf60, C12orf76, C14orf132, C14orf180, C14orf39, C14orf93, C15orf40, C15orf61, C15orf62, C16orf46, C17orf67, C17orf75, C18orf21, C18orf32, C18orf54, C19orf81, C1D, C1GALT1, C1orf105, C1orf122, C1orf174,
C1orf21, C1orf52, C1orf56, C1QBP, C1QTNF1, C1QTNF6, C1RL, C1S, C2, C20orf141, C20orf96, C22orf15, C22orf39, C2CD2L, C2CD3, C2CD5, C2orf42, C2orf68, C2orf81, C3orf18, C3orf38, C3orf62, C3orf86P, C4orf36, C5orf15,
C5orf24, C5orf34, C5orf46, C5orf47, C6orf120, C6orf47, C6orf58, C6orf62, C6orf89, C7orf25, C8orf33, C8orf44, C8orf48, C9orf43, C9orf50, C9orf72, CA10, CA12, CA13, CABCOCO1, CABLES1, CABLES2, CABP1, CABP7, CACHD1,
CACNA1C, CACNA1D, CACNA1G, CACNA2D1, CACNA2D4, CACNB2, CACNB3, CACNB4, CACUL1, CACYBP, CADM1, CAGE1, CALB1, CALCA, CALCOCO2, CALD1, CALM1, CALM2, CALM3, CALML4, CALR, CALU, CAMK1G, CAMK2A, CAMK2D,
CAMKMT, CAMKV, CAMLG, CAMSAP2, CAMTA1, CAMTA2, CAND1, CANT1, CANX, CAPG, CAPN1, CAPN14, CAPN15, CAPN2, CAPN7, CAPNS1, CAPRIN1, CAPRIN2, CAPS2, CAPZA2, CARD10, CARD19, CARD8, CARD9, CARHSP1,
CARINH, CARS1, CARS2, CASC3, CASKIN2, CASP2, CASP3, CASP6, CASP9, CAST, CASTOR1, CASTOR2, CAT, CATSPERE, CATSPERG, CBFA2T2, CBFB, CBLB, CBLL1, CBLN3, CBX1, CBX2, CBX3, CBX4, CBX5,
CBX7, CBX8, CC2D2B, CCAR1, CCAR2, CCBE1, CCDC102A, CCDC102B, CCDC106, CCDC107, CCDC117, CCDC12, CCDC120, CCDC121, CCDC126, CCDC136, CCDC14, CCDC141, CCDC146, CCDC150, CCDC154, CCDC157, CCDC158, CCDC159, CCDC163,
CCDC171, CCDC174, CCDC175, CCDC178, CCDC18, CCDC181, CCDC183, CCDC194, CCDC25, CCDC28B, CCDC33, CCDC38, CCDC40, CCDC43, CCDC47, CCDC57, CCDC59, CCDC61, CCDC66, CCDC71L, CCDC78, CCDC80, CCDC85C, CCDC88A, CCDC88B,
CCDC88C, CCDC92, CCDC9B, CCKAR, CCM2, CCM2L, CCNB1, CCNC, CCND1, CCNDBP1, CCNE1, CCNE2, CCNG2, CCNI, CCNJL, CCNL1, CCNL2, CCNO, CCNY, CCNYL1, CCSAP, CCT3, CCT4, CCT5, CCT7,
CCT8, CCZ1, CCZ1B, CD101, CD151, CD163L1, CD164, CD24, CD247, CD276, CD2BP2, CD302, CD320, CD44, CD59, CD63, CD68, CD72, CD81, CD82, CD8A, CD9, CDC123, CDC14A, CDC20,
CDC20B, CDC23, CDC25C, CDC27, CDC34, CDC37L1, CDC40, CDC42, CDC42BPA, CDC42EP1, CDC42EP3, CDC42EP4, CDC42SE1, CDC42SE2, CDC50A, CDC50B, CDC5L, CDC73, CDCA2, CDCA3, CDCA8, CDCP2, CDH1, CDH11, CDH18,
CDH22, CDH23, CDH24, CDH26, CDIP1, CDIPT, CDK1, CDK10, CDK11A, CDK11B, CDK12, CDK13, CDK17, CDK18, CDK19, CDK2AP1, CDK3, CDK4, CDK5, CDK5RAP1, CDK5RAP2, CDK5RAP3, CDKAL1, CDKL1, CDKL3,
CDKL5, CDKN1A, CDKN1C, CDKN2AIP, CDKN2C, CDKN2D, CDON, CDR2, CDS2, CDX1, CDYL, CEACAM19, CEACAM7, CEBPD, CEBPG, CEBPZ, CELF1, CELF3, CELSR3, CENPA, CENPE, CENPF, CENPL, CENPM, CENPO,
CENPP, CENPS, CENPS-CORT, CENPT, CENPU, CENPW, CEP104, CEP112, CEP120, CEP126, CEP131, CEP15, CEP152, CEP170, CEP192, CEP250, CEP295, CEP57L1, CEP63, CEP76, CEP83, CEP95, CEPT1, CERS3, CERS6,
CERT1, CES2, CFAP126, CFAP20, CFAP206, CFAP20DC, CFAP221, CFAP276, CFAP300, CFAP410, CFAP418, CFAP46, CFAP65, CFAP68, CFAP69, CFAP74, CFAP91, CFDP1, CFL1, CGB1, CGB2, CGGBP1, CGNL1, CGREF1, CGRRF1,
CHAC1, CHAF1A, CHAMP1, CHCHD10, CHCHD2, CHCHD3, CHCHD4, CHCHD6, CHCT1, CHD1, CHD2, CHD3, CHD4, CHD6, CHD7, CHD8, CHD9, CHEK1, CHEK2, CHFR, CHGA, CHGB, CHIC2, CHIT1, CHL1,
CHM, CHMP1A, CHMP1B, CHMP2A, CHMP4B, CHN1, CHN2, CHP1, CHPT1, CHRM5, CHRNA7, CHRNA9, CHRNB4, CHST11, CHST12, CHST3, CHTF8, CHTOP, CHUK, CHURC1, CHURC1-FNTB, CIAO2B, CIB2, CIB4, CIBAR2,
CILK1, CILP, CIMIP5, CIMIP6, CIP2A, CIPC, CIRBP, CIROZ, CISD1, CISD2, CISD3, CITED1, CIZ1, CKAP2, CKAP4, CKAP5, CKB, CKS1B, CKS2, CLASP1, CLASP2, CLBA1, CLCN3, CLCNKA, CLDN11,
CLDN12, CLDN20, CLDN4, CLDN5, CLEC16A, CLEC2L, CLHC1, CLIC1, CLIC4, CLIP1, CLIP3, CLIP4, CLK2, CLK3, CLK4, CLMB, CLMN, CLN3, CLN8, CLNS1A, CLPB, CLPP, CLPTM1, CLPX, CLSPN,
CLSTN3, CLTA, CLTC, CLU, CLUH, CLVS1, CMBL, CMC1, CMKLR1, CMKLR2, CMPK2, CMSS1, CMTM5, CMTM7, CMTM8, CMTR1, CMTR2, CNBD2, CNEP1R1, CNGA3, CNGB1, CNIH1, CNIH2, CNKSR2, CNNM2,
CNNM3, CNNM4, CNOT1, CNOT12, CNOT2, CNOT4, CNOT6L, CNOT7, CNPPD1, CNPY1, CNPY3, CNPY4, CNTN4, CNTN6, CNTNAP2, CNTRL, COA1, COA4, COA5, COA6, COA7, COASY, COCH, COG1, COG3,
COG4, COG5, COIL, COL16A1, COL18A1, COL1A1, COL1A2, COL22A1, COL26A1, COL27A1, COL2A1, COL4A2, COL6A1, COL7A1, COL9A2, COLEC11, COLGALT1, COLQ, COMMD1, COMMD10, COMMD2, COMMD3, COMMD4, COMMD6, COMMD9,
COMTD1, COP1, COPG2, COPS2, COPS4, COPS5, COPS7A, COPS7B, COPS8, COPZ1, COQ10A, COQ10B, COQ5, COQ6, COQ7, COQ8A, COQ8B, COQ9, CORIN, CORO1C, CORO7, COTL1, COX11, COX15, COX16,
COX17, COX19, COX20, COX4I2, COX5A, COX6A1, COX6B2, COX7A2, COX7B, COX8A, COXFA4, COXFA4L2, CPA1, CPA4, CPAMD8, CPD, CPE, CPEB1, CPED1, CPLANE2, CPLX2, CPNE1, CPNE4, CPS1, CPSF6,
CPSF7, CPT1C, CRACD, CRACDL, CRACR2A, CRAMP1, CRAT, CRB1, CRCP, CREB1, CREB3, CREB3L2, CREB5, CREBBP, CREBRF, CREBZF, CRELD1, CREM, CRIP2, CRIPT, CRK, CRKL, CRLS1, CRMP1, CROCC,
CRPPA, CRTAC1, CRTAP, CRTC1, CRTC2, CRTC3, CRY1, CRY2, CRYGN, CRYL1, CRYM, CRYZ, CRYZL1, CS, CSAD, CSDE1, CSF1, CSF1R, CSF3R, CSGALNACT1, CSGALNACT2, CSHL1, CSKMT, CSMD2, CSMD3,
CSNK1A1, CSNK1G1, CSNK1G2, CSNK2B, CSRNP2, CSRNP3, CST3, CSTF2, CSTF2T, CSTF3, CSTPP1, CTBP1, CTBP2, CTBS, CTDNEP1, CTDSP1, CTDSP2, CTDSPL2, CTH, CTIF, CTNNA1, CTNNA2, CTNNAL1, CTNNB1, CTNNBL1,
CTNND1, CTPS1, CTSA, CTSB, CTSC, CTSF, CTSH, CTSS, CTSV, CTTN, CUEDC1, CUEDC2, CUL1, CUL2, CUL4A, CUL4B, CUTC, CUX1, CWC25, CWC27, CX3CL1, CXCR4, CXorf58, CXXC5, CYB561,
CYB561A3, CYB561D1, CYB561D2, CYB5A, CYB5B, CYB5D2, CYB5R3, CYB5R4, CYBRD1, CYCS, CYGB, CYP1B1, CYP20A1, CYP27B1, CYP2E1, CYP2J2, CYP51A1, CYREN, CYRIB, CYSTM1, CYTH1, CYTH3, CYTH4, CYTIP, DAAM1,
DAB1, DAB2IP, DACH1, DAD1, DAG1, DAGLB, DALRD3, DAP, DAP3, DAPK1, DAPK2, DAPL1, DARS2, DAXX, DAZAP2, DBF4, DBF4B, DBH, DBNDD1, DBNDD2, DBP, DBT, DCAF11, DCAF13, DCAF15,
DCAF6, DCAF7, DCAKD, DCK, DCLK1, DCLK3, DCLRE1A, DCLRE1B, DCLRE1C, DCN, DCP1A, DCP1B, DCPH1, DCTN1, DCTN2, DCTN3, DCTN4, DCTN5, DCTN6, DCUN1D3, DCUN1D4, DCUN1D5, DDA1, DDAH1, DDAH2,
DDB1, DDB2, DDC, DDI2, DDIAS, DDIT4, DDN, DDR1, DDR2, DDX1, DDX11, DDX18, DDX19A, DDX19B, DDX20, DDX25, DDX31, DDX39A, DDX3X, DDX41, DDX42, DDX46, DDX5, DDX51, DDX52,
DDX56, DDX59, DDX6, DDX60L, DEDD, DEFB130A, DEGS2, DEK, DELE1, DENND11, DENND1A, DENND1C, DENND2A, DENND2B, DENND3, DENND4B, DENND5A, DENND5B, DENND6A, DENR, DEPDC1B, DERA, DERL2, DERPC, DESI2,
DET1, DEXI, DFFA, DGAT2, DGAT2L6, DGCR8, DGKA, DGKD, DGKE, DGKH, DGKI, DGKQ, DGKZ, DGLUCY, DGUOK, DHDDS, DHFR2, DHPS, DHRS12, DHRS13, DHRS7, DHTKD1, DHX16, DHX30, DHX33,
DHX38, DHX40, DHX57, DHX8, DIABLO, DIAPH1, DIAPH2, DICER1, DIMT1, DIP2A, DIPK1A, DIPK1B, DIS3L2, DISC1, DISP1, DISP2, DISP3, DKC1, DKFZp434P228, DKK1, DKK2, DKK3, DLAT, DLC1, DLD,
DLEU1, DLG1, DLG3, DLG4, DLG5, DLGAP4, DLL1, DLL3, DLST, DMAC2L, DMAP1, DMD, DMGDH, DMPK, DMTF1, DMTN, DMWD, DMXL1, DNA2, DNAAF1, DNAAF10, DNAAF5, DNAH1, DNAH12, DNAH2,
DNAH8, DNAH9, DNAI4, DNAJA2, DNAJA3, DNAJB1, DNAJB11, DNAJB12, DNAJB13, DNAJB2, DNAJB4, DNAJB5, DNAJB8, DNAJB9, DNAJC1, DNAJC11, DNAJC12, DNAJC14, DNAJC16, DNAJC2, DNAJC24, DNAJC25, DNAJC25-GNG10, DNAJC27, DNAJC30,
DNAJC4, DNAJC6, DNAJC7, DNAJC8, DNASE1, DNASE2, DNASE2B, DNER, DNHD1, DNM1, DNM1L, DNM2, DNM3, DNMT1, DNMT3A, DNPEP, DNTTIP2, DOC2A, DOCK10, DOCK4, DOCK5, DOCK6, DOCK7, DOCK9, DOK1,
DOK3, DOK4, DOK6, DONSON, DOP1A, DPAGT1, DPF1, DPF2, DPF3, DPH1, DPH3, DPH6, DPH7, DPM2, DPP3, DPP4, DPP6, DPP8, DPP9, DPT, DPY19L1, DPY19L3, DPY19L4, DPYD, DPYSL2,
DPYSL4, DPYSL5, DR1, DRAM1, DRAM2, DRAP1, DRC1, DRC10, DRC12, DRC2, DRC4, DRC8, DRC9, DRG2, DRGX, DSE, DST, DSTYK, DTD1, DTD2, DTNA, DTWD1, DTX1, DTX3, DTYMK,
DUOX1, DUSP1, DUSP10, DUSP11, DUSP12, DUSP13B, DUSP15, DUSP16, DUSP22, DUSP23, DUSP4, DUSP5, DUSP6, DUT, DVL2, DVL3, DYNC1I1, DYNC1I2, DYNC1LI1, DYNC2I1, DYNC2LI1, DYNLRB2, DYNLT1, DYRK1B, DYRK2,
DYRK4, DZANK1, DZIP1, DZIP3, E2F2, E2F3, E2F5, EAF1, EBAG9, EBF1, EBF4, EBP, ECE1, ECE2, ECH1, ECI2, ECM2, ECSIT, EDA2R, EDC4, EDN1, EDN2, EDNRA, EEA1, EED,
EEF1A1, EEF1A2, EEF1AKMT4, EEF1AKMT4-ECE2, EEF1D, EEF1E1, EEF1G, EEF2, EEF2K, EEF2KMT, EEFSEC, EEIG1, EEIG2, EEPD1, EFCAB13, EFCAB6, EFCAB7, EFEMP2, EFHC1, EFHD1, EFNA2, EFNA3, EFNA5, EFNB3, EFR3A,
EFR3B, EFS, EFTUD2, EGF, EGFR, EGLN2, EGLN3, EGR3, EHBP1, EHD1, EHD2, EHD3, EHHADH, EHMT2, EID1, EID2, EIF1AD, EIF1B, EIF2A, EIF2AK1, EIF2AK2, EIF2AK4, EIF2B1, EIF2B3, EIF2B4,
EIF2B5, EIF2D, EIF2S2, EIF3B, EIF3D, EIF3E, EIF3F, EIF3G, EIF3H, EIF3L, EIF3M, EIF4A1, EIF4A2, EIF4A3, EIF4E, EIF4E1B, EIF4EBP2, EIF4G1, EIF4G2, EIF4G3, EIF5, EIF5A, EIF5B, EIPR1, ELAC1,
ELAPOR1, ELAPOR2, ELAVL2, ELAVL4, ELF1, ELF2, ELL, ELL2, ELL3, ELMO1, ELMOD2, ELN, ELOC, ELOVL5, ELOVL6, ELP1, ELP2, ELP3, ELP5, ELP6, EMB, EMC4, EMILIN1, EML1, EML2,
EML3, EMP2, ENAH, ENC1, ENDOG, ENDOU, ENDOV, ENGASE, ENKD1, ENO3, ENOSF1, ENOX2, ENPP2, ENPP3, ENTPD5, ENTPD6, ENTPD7, ENTR1, ENTREP3, EP300, EPAS1, EPB41L1, EPB41L3, EPB41L4B, EPB41L5,
EPB42, EPC1, EPCAM, EPG5, EPHA10, EPHA2, EPHB2, EPHB3, EPM2AIP1, EPN1, EPN2, EPO, EPOR, EPS8, EPS8L1, EPS8L2, ERAL1, ERAP2, ERBB2, ERBIN, ERC1, ERCC1, ERCC5, ERCC6L2, ERF,
ERGIC2, ERI1, ERI2, ERI3, ERICH1, ERLEC1, ERLIN1, ERLIN2, ERMAP, ERMP1, ERN1, ERO1A, ERP29, ERRFI1, ERV3-1, ERVK3-1, ESCO1, ESCO2, ESF1, ESRRA, ESYT1, ESYT2, ETAA1, ETF1, ETFA,
ETFBKMT, ETNK2, ETS1, ETV1, ETV3, ETV4, ETV5, ETV6, EVA1B, EVA1C, EVI5, EVI5L, EVPLL, EXD1, EXD2, EXO1, EXOC2, EXOC4, EXOC5, EXOC8, EXOSC2, EXOSC3, EXOSC4, EXOSC5, EXOSC6,
EXOSC8, EXTL3, EYA1, EYA3, EYS, F12, F7, F8, FA2H, FAAP100, FAAP20, FABP3, FADS1, FADS2, FAF1, FAHD1, FAHD2A, FAHD2B, FAIM, FAM107A, FAM110A, FAM110B, FAM114A2, FAM117A, FAM117B,
FAM120A, FAM120AOS, FAM120B, FAM124B, FAM131A, FAM133B, FAM135A, FAM13A, FAM13C, FAM156A, FAM161B, FAM162A, FAM163A, FAM163B, FAM167A, FAM168A, FAM171B, FAM174B, FAM181B, FAM182B, FAM185A, FAM204A, FAM216A, FAM218A, FAM221A,
FAM222A, FAM222B, FAM227B, FAM228B, FAM229B, FAM24B, FAM3C, FAM43A, FAM50B, FAM53A, FAM53C, FAM76A, FAM86B1, FAM8A1, FAM91A1, FAN1, FANCA, FANCC, FANCD2, FANCG, FANCL, FAR1, FAR2, FARP2, FASN,
FASTK, FASTKD2, FASTKD4, FASTKD5, FAT2, FAT3, FAXDC2, FBF1, FBH1, FBLIM1, FBLN1, FBLN2, FBRS, FBXL12, FBXL13, FBXL15, FBXL16, FBXL17, FBXL4, FBXL6, FBXL7, FBXL8, FBXL9P, FBXO11, FBXO15,
FBXO16, FBXO21, FBXO22, FBXO24, FBXO28, FBXO3, FBXO31, FBXO36, FBXO42, FBXO45, FBXO46, FBXO6, FBXO8, FBXO9, FBXW11, FBXW7, FBXW8, FBXW9, FCF1, FCHO1, FCHSD2, FDFT1, FDPS, FDX1, FDXACB1,
FDXR, FECH, FEM1B, FEN1, FER, FERMT1, FERMT2, FES, FEV, FEZ1, FFAR2, FGD4, FGD6, FGF1, FGF19, FGFR1, FGFR4, FGGY, FGL1, FH, FHIT, FHL1, FHL2, FHOD1, FHOD3,
FIBP, FIG4, FILIP1, FKBP14, FKBP15, FKBP1A, FKBP4, FKBP8, FKBP9, FKTN, FLAD1, FLI1, FLOT2, FLRT1, FLT1, FLT3LG, FLVCR2, FLYWCH2, FMC1, FMN1, FMN2, FMNL1, FMNL3, FMO1, FMO5,
FNBP4, FNDC3A, FNDC3B, FNDC5, FNIP2, FNTB, FOCAD, FOSB, FOSL2, FOXK1, FOXK2, FOXN2, FOXN3, FOXO3, FOXP1, FOXP4, FOXRED1, FRA10AC1, FRAT1, FREM1, FRMD3, FRMD4A, FRMD4B, FRMD5, FRMD6,
FRRS1L, FRS2, FRS3, FRY, FRYL, FSD1L, FST, FSTL3, FTCD, FTH1, FTL, FTO, FTSJ3, FUBP1, FUNDC1, FUNDC2, FUS, FUT8, FUZ, FXR2, FYCO1, FYN, FZD1, FZD5, FZR1,
G2E3, G3BP1, G3BP2, G6PC3, GAA, GAB1, GAB3, GABARAP, GABARAPL1, GABBR1, GABBR2, GABPB1, GABRB3, GABRD, GABRG3, GABRP, GAD1, GADD45A, GADD45B, GADD45G, GAL3ST1, GALE, GALK1, GALK2, GALM,
GALNS, GALNT1, GALNT10, GALNT11, GALNT13, GALNT14, GALNT15, GALNT18, GALNTL5, GALT, GAN, GANAB, GANC, GAP43, GAPDH, GAPVD1, GAREM2, GARNL3, GARRE1, GARS1, GART, GAS7, GATA2, GATA3, GATA4,
GATA6, GATAD1, GATAD2A, GATAD2B, GATB, GATD3B, GATM, GBA1, GBA2, GBE1, GBGT1, GBX1, GCAT, GCC2, GCK, GCLC, GDAP1, GDAP2, GDF5, GDF7, GDF9, GDPD1, GEM, GEMIN4, GEMIN5,
GEMIN6, GEMIN7, GEMIN8, GEN1, GET3, GET4, GFAP, GFM1, GFM2, GFPT1, GFPT2, GFRA2, GFRA3, GFUS, GGA1, GGA3, GGCT, GGNBP2, GGPS1, GGT1, GGT5, GH1, GHRHR, GHRL, GHSR,
GID4, GIN1, GINM1, GINS1, GINS3, GIPR, GIT1, GIT2, GJA4, GJC1, GJC3, GKAP1, GLA, GLB1, GLE1, GLI1, GLI2, GLIPR1L1, GLMN, GLMP, GLO1, GLOD4, GLRA1, GLRX, GLRX3,
GLRX5, GLS2, GLT8D2, GLTP, GLTPD2, GLUD1, GLUL, GLYATL2, GLYR1, GMEB1, GMPPA, GNA12, GNAI2, GNAI3, GNAQ, GNB1, GNB2, GNB5, GNG12, GNG2, GNG5, GNG8, GNL1, GNPDA1, GNPDA2,
GNPNAT1, GOLGA3, GOLGA4, GOLGA5, GOLGA8A, GOLGA8B, GOLIM4, GOLM2, GOLPH3, GOLPH3L, GOLT1A, GON4L, GON7, GORAB, GORASP2, GOSR1, GOSR2, GOT1, GOT2, GPAA1, GPAM, GPANK1, GPATCH1, GPATCH3, GPATCH4,
GPATCH8, GPBAR1, GPBP1, GPBP1L1, GPC5, GPC6, GPER1, GPHRA, GPHRB, GPI, GPLD1, GPN1, GPN3, GPNMB, GPR107, GPR135, GPR137, GPR137C, GPR162, GPR176, GPR19, GPR22, GPR35, GPR37L1, GPR39,
GPR6, GPR63, GPR85, GPRASP3, GPS2, GPSM1, GPSM3, GPT, GPT2, GPX3, GPX7, GRAMD1A, GRAMD1B, GRAMD4, GRAP2, GRB10, GRB2, GRHL1, GRHL2, GRHL3, GRHPR, GRIA2, GRIA4, GRIK3, GRIK5,
GRIN2C, GRINA, GRIP2, GRK3, GRK6, GRM3, GRM4, GRM7, GRM8, GRSF1, GRWD1, GSAP, GSE1, GSK3A, GSK3B, GSN, GSPT1, GSR, GSS, GSTA4, GSTCD, GSTK1, GSTM2, GSTM4, GSTO1,
GSTO2, GSTP1, GSTT4, GSX2, GTF2A1, GTF2A2, GTF2B, GTF2E1, GTF2F1, GTF2H1, GTF2H2C, GTF2H3, GTF2H4, GTF2I, GTF2IRD1, GTF3C1, GTF3C2, GTF3C3, GTF3C4, GTF3C5, GTF3C6, GTPBP10, GTPBP2, GTPBP3, GTPBP4,
GTPBP8, GUCD1, GUCY1B1, GUF1, GULP1, GUSB, GVQW3, GXYLT1, GXYLT2, GYS1, GZF1, GZMM, H1-10, H1-3, H1-4, H2AC11, H2AC12, H2AC14, H2AC20, H2AC4, H2AC6, H2AX, H2AZ1, H2AZ2, H2BC11,
H2BC12, H2BC14, H2BC15, H2BC21, H2BC4, H2BC5, H2BC9, H3-3A, H3C1, H3C15, H4C1, HAAO, HACD1, HACD3, HACE1, HACL2, HADHA, HADHB, HAGH, HAGHL, HAND1, HAND2, HAPLN2, HAPSTR1, HAS1,
HAS3, HAUS1, HAUS2, HAUS3, HAUS5, HAUS7, HAUS8, HAVCR2, HBD, HBP1, HCFC2, HCRTR1, HDAC1, HDAC2, HDAC4, HDAC5, HDAC7, HDAC8, HDAC9, HDDC2, HDDC3, HDGF, HDGFL2, HDHD2, HDHD5,
HDIP1, HDLBP, HDX, HEATR1, HEATR6, HECTD3, HECTD4, HELQ, HEMK1, HERC2, HERC3, HERC6, HERPUD2, HES5, HEXA, HEXB, HEXIM1, HEXIM2, HEY1, HFM1, HGD, HGS, HHAT, HIBCH, HIF1A,
HIF1AN, HIF3A, HIGD1B, HIGD2B, HILPDA, HINFP, HINT3, HIP1, HIP1R, HIPK1, HIPK2, HIRA, HIRIP3, HIVEP1, HIVEP3, HJV, HK2, HK3, HLA-C, HLA-DMA, HLCS, HLTF, HM13, HMBOX1, HMBS,
HMG20A, HMGA1, HMGB1, HMGB2, HMGB3, HMGCR, HMGN1, HMGN2, HMGN3, HMGN4, HMGXB4, HMOX1, HMOX2, HNF4G, HNRNPA1, HNRNPA2B1, HNRNPA3, HNRNPAB, HNRNPD, HNRNPF, HNRNPH1, HNRNPH2, HNRNPK, HNRNPL, HNRNPLL,
HNRNPR, HNRNPU, HOMER2, HOMEZ, HOPX, HOXB5, HOXC13, HOXC4, HOXC5, HOXD1, HOXD10, HOXD3, HOXD8, HOXD9, HPS1, HPS4, HPS5, HPS6, HR, HRH1, HRK, HROB, HS3ST2, HSD17B11, HSD17B12,
HSD17B14, HSD17B8, HSDL2, HSF1, HSF2BP, HSF4, HSP90AA1, HSP90AB1, HSPA12A, HSPA1A, HSPA1B, HSPA1L, HSPA2, HSPA4, HSPA4L, HSPA6, HSPA9, HSPB1, HSPB6, HSPB7, HSPBAP1, HSPD1, HSPE1, HSPE1-MOB4, HSPH1,
HTD2, HTR1A, HTR2B, HTR3B, HTR5A, HTRA2, HUS1, HVCN1, HYAL3, HYCC1, HYCC2, HYI, HYLS1, IAH1, IARS1, IBA57, IBTK, ICA1, ICAM2, ICE1, ICMT, ID1, ID2, ID3, IDE,
IDH1, IDH2, IDH3B, IDH3G, IDI1, IDI2, IDS, IDUA, IER2, IER3IP1, IER5L, IFI27, IFI27L2, IFI44, IFI6, IFIT5, IFITM10, IFITM5, IFNAR1, IFNLR1, IFRD1, IFT122, IFT140, IFT172, IFT20,
IFT22, IFT25, IFT38, IFT46, IFT56, IFT70A, IFT81, IFTAP, IGDCC3, IGDCC4, IGF1R, IGF2BP3, IGFBP3, IGFN1, IGHJ1, IGHJ2, IGHJ3, IGHV3-66, IGLV1-40, IGLV1-51, IGLV9-49, IGSF9, IGSF9B, IKBIP, IKBKB,
IKZF2, IKZF4, IKZF5, IL11RA, IL12A, IL13, IL17B, IL17RD, IL18R1, IL19, IL1R1, IL20RA, IL23A, IL2RB, IL34, IL40, IL4I1, IL5, IL6ST, ILF2, ILK, ILRUN, IMMT, IMP3, IMPA1,
IMPA2, INF2, ING1, ING3, ING4, ING5, INKA2, INO80, INO80B, INO80B-WBP1, INO80C, INO80D, INO80E, INPP1, INPP4A, INPP4B, INPP5B, INPP5J, INPPL1, INSIG2, INSM2, INSR, INSYN2B, INTS1, INTS10,
INTS12, INTS14, INTS3, INTS4, INTS5, INTS6, INTS6L, INTS9, INTU, IP6K1, IPMK, IPO11, IPO4, IQANK1, IQCE, IQGAP1, IQGAP2, IQSEC1, IQSEC2, IQSEC3, IRAG1, IRAK4, IREB2, IRF1, IRF2BP1,
IRF5, IRF6, IRF9, ISCA1, ISG20L2, ISL1, ISL2, ISLR2, ISOC1, IST1, ISY1, ISYNA1, ITFG1, ITFG2, ITGA2B, ITGA3, ITGA4, ITGA7, ITGA9, ITGAV, ITGB3, ITGB3BP, ITGB5, ITGB8, ITIH3,
ITIH4, ITM2B, ITPK1, ITPKC, ITPR2, ITPR3, ITPRID2, ITPRIPL1, ITSN1, IWS1, JADE1, JADE2, JAG1, JAG2, JAGN1, JAK1, JAK2, JAK3, JAKMIP2, JARID2, JDP2, JMJD6, JOSD2, JPH2, JPH4,
JPT1, JTB, JUN, KALRN, KANK1, KANSL1, KANSL1L, KANSL2, KANSL3, KAT2B, KAT6A, KAT6B, KAT7, KATNA1, KATNAL1, KATNB1, KATNBL1, KATNIP, KAZALD1, KAZN, KBTBD11, KBTBD2, KBTBD4, KBTBD6, KBTBD7,
KCNA3, KCNAB2, KCNB1, KCNC1, KCNC3, KCND1, KCNG1, KCNG3, KCNG4, KCNH2, KCNH7, KCNIP1, KCNIP2, KCNJ2, KCNJ5, KCNJ5-AS1, KCNJ9, KCNK2, KCNK4, KCNMA1, KCNMB4, KCNQ1, KCNQ2, KCNQ3, KCNT2,
KCP, KCTD1, KCTD10, KCTD11, KCTD14, KCTD15, KCTD18, KCTD2, KCTD3, KCTD5, KCTD7, KCTD9, KDELR1, KDELR2, KDM1A, KDM1B, KDM2B, KDM3A, KDM3B, KDM4A, KDM4B, KDM4C, KDM5A, KDM5B, KDM5C,
KDM6B, KDM8, KHDC4, KHDRBS1, KHDRBS3, KHK, KHNYN, KIAA0319, KIAA0319L, KIAA0513, KIAA0586, KIAA0825, KIAA1191, KIAA1586, KIAA1671, KIAA1755, KIDINS220, KIF17, KIF18A, KIF18B, KIF1A, KIF1B, KIF21A, KIF22, KIF26B,
KIF2A, KIF2C, KIF3B, KIF5A, KIF6, KIF9, KIFAP3, KIFC1, KIFC3, KIRREL3, KLC2, KLF13, KLF6, KLF7, KLHDC10, KLHDC2, KLHDC8B, KLHL12, KLHL13, KLHL17, KLHL18, KLHL2, KLHL20, KLHL21, KLHL22,
KLHL24, KLHL25, KLHL27, KLHL42, KLHL5, KLHL8, KLHL9, KMT2A, KMT2C, KMT5A, KMT5B, KNCN, KNL1, KNTC1, KPNA1, KPNA2, KPNA4, KPNA6, KPNB1, KPTN, KRABD2, KRABD3, KRABD4, KRAS, KREMEN2,
KRR1, KRT10, KRT32, KRT7, KRT8, KRT80, KRTAP5-5, KRTCAP2, KSR1, KYAT1, KYNU, L2HGDH, L3MBTL1, L3MBTL2, L3MBTL4, LACTB, LACTB2, LAMA3, LAMA4, LAMA5, LAMB1, LAMB2, LAMB3, LAMB4, LAMC1,
LAMTOR1, LAMTOR2, LAMTOR4, LAMTOR5, LANCL1, LANCL2, LAPTM4A, LARP1B, LARP4, LARP4B, LARP7, LARS1, LASP1, LBH, LBR, LCA5, LCLAT1, LCN1, LCN15, LCN6, LCN8, LCNL1, LCORL, LDAF1, LDAH,
LDB2, LDHA, LDHB, LDLR, LDLRAD3, LDLRAD4, LEFTY2, LEKR1, LEMD2, LENG1, LENG8, LEO1, LETM1, LETM2, LETMD1, LFNG, LGALS1, LGALS3, LGALS3BP, LGALS8, LGI1, LGI2, LGI4, LGMN, LGR5,
LGSN, LIAS, LIFR, LIG1, LIG4, LIMA1, LIMCH1, LIMD1, LIMD2, LIMK1, LIMK2, LIMS1, LIMS2, LIN28B, LIN37, LIN54, LIN7C, LIN9, LINC02693, LINC02694, LINC02898, LINGO1, LINS1, LIPE, LIPH,
LITAF, LIX1, LLPH, LMAN1L, LMAN2, LMBR1, LMBR1L, LMCD1, LMLN, LMNA, LMNB1, LMNB2, LMNTD1, LMO1, LMO2, LMO3, LMTK3, LNP1, LNPEP, LNPK, LNX1, LOC102723971, LOC730098, LONP2, LONRF1,
LOXHD1, LOXL2, LOXL3, LPCAT1, LPCAT3, LPCAT4, LPGAT1, LPXN, LRATD1, LRBA, LRCH1, LRCH3, LRCH4, LRGUK, LRIF1, LRIG2, LRMDA, LRP2BP, LRP3, LRPPRC, LRR1, LRRC17, LRRC19, LRRC2, LRRC20,
LRRC23, LRRC27, LRRC28, LRRC32, LRRC37A3, LRRC40, LRRC42, LRRC43, LRRC46, LRRC49, LRRC57, LRRC59, LRRC7, LRRC74B, LRRC75B, LRRC8A, LRRC8B, LRRC8C, LRRFIP2, LRRN2, LRRN3, LRSAM1, LSG1, LSM1, LSM2,
LSM4, LSM5, LSM8, LSP1, LSS, LTA4H, LTBP1, LTBP3, LTO1, LUC7L, LUC7L2, LUC7L3, LUM, LUZP1, LVRN, LY6G6F, LY6K, LYL1, LYN, LYPD6, LYPD6B, LYPLA2, LYRM1, LYRM7, LYSET,
LYSMD1, LYSMD3, LYST, LYZL4, LZTS2, MAB21L3, MACF1, MAD1L1, MAD2L1, MAD2L1BP, MADCAM1, MAFA, MAFK, MAGED2, MAGEF1, MAGI1, MAGI2, MAGIX, MAJIN, MAK16, MALSU1, MAML1, MAML3, MAN1C1, MAN2A2,
MAN2B1, MAN2C1, MANBAL, MAOA, MAP1A, MAP1B, MAP1LC3B, MAP1LC3B2, MAP2, MAP2K7, MAP3K10, MAP3K12, MAP3K13, MAP3K3, MAP3K5, MAP3K6, MAP3K7, MAP3K8, MAP4, MAP4K2, MAP4K3, MAP4K4, MAP7, MAP7D1, MAP9,
MAPK10, MAPK12, MAPK14, MAPK1IP1L, MAPK3, MAPK4, MAPK7, MAPK8, MAPK8IP2, MAPK8IP3, MAPKAPK2, MAPKAPK5, MAPKBP1, MAPRE2, MAPT, MARCHF6, MARCHF7, MARCHF9, MARCKS, MARCKSL1, MARK1, MARK2, MARK3, MARK4, MARS1,
MARVELD1, MAS1, MASP2, MAST1, MAST2, MASTL, MAT2A, MAT2B, MATCAP2, MATN1, MATN2, MATR3, MAU2, MAX, MAZ, MB, MBD2, MBD6, MBLAC1, MBNL1, MBNL2, MBNL3, MBOAT1, MBTPS1, MCAM,
MCAT, MCC, MCCC1, MCEE, MCF2L, MCL1, MCM10, MCM3, MCM3AP, MCM4, MCM6, MCM7, MCM8, MCMBP, MCOLN1, MCRS1, MCTS1, MDC1, MDGA1, MDH1, MDH1B, MDH2, MDM4, MDP1, MDS2,
MEAK7, MECOM, MED1, MED11, MED13, MED15, MED16, MED18, MED20, MED21, MED22, MED23, MED26, MED29, MED4, MED7, MEF2A, MEF2C, MEF2D, MEGF10, MEGF8, MEIOC, MEIS2, MELTF, MEMO1,
MEPCE, METAP1, METRN, METRNL, METTL15, METTL16, METTL21A, METTL23, METTL25, METTL2A, METTL2B, METTL4, METTL5, METTL6, METTL9, MEX3D, MFAP1, MFAP2, MFAP3, MFAP4, MFGE8, MFHAS1, MFSD1, MFSD11, MFSD6,
MGA, MGAT1, MGAT4A, MGAT4C, MGAT5, MGLL, MGME1, MGP, MGRN1, MGST3, MIA3, MICAL1, MICAL2, MICAL3, MICALL2, MICU2, MIDN, MIEF1, MIEF2, MIER1, MINDY1, MINDY2, MINDY3, MINK1, MIPEP,
MIR1915HG, MIR9-1HG, MIS12, MIS18A, MITD1, MITF, MIX23, MKLN1, MKRN1, MKRN2, MKS1, MLEC, MLF1, MLF2, MLH1, MLLT1, MLLT10, MLLT6, MLX, MMAA, MMACHC, MMADHC, MMP11, MMP16, MMP2,
MMP24OS, MMRN1, MMS19, MMS22L, MMUT, MNAT1, MND1, MNMIP1, MNT, MOB1A, MOB1B, MOB3A, MOB4, MON1A, MON1B, MORF4L1, MORN2, MORN3, MOSMO, MOV10L1, MPC2, MPHOSPH10, MPHOSPH6, MPHOSPH8, MPHOSPH9,
MPLKIP, MPP2, MPRIP, MPV17, MPV17L2, MPZ, MRC2, MREG, MRFAP1, MRGPRF, MRGPRX3, MRI1, MRM1, MRM3, MRPL1, MRPL10, MRPL12, MRPL13, MRPL15, MRPL16, MRPL17, MRPL19, MRPL20, MRPL24, MRPL28,
MRPL3, MRPL30, MRPL32, MRPL33, MRPL34, MRPL38, MRPL39, MRPL40, MRPL44, MRPL45, MRPL48, MRPL53, MRPL55, MRPL57, MRPS10, MRPS12, MRPS14, MRPS15, MRPS16, MRPS17, MRPS18B, MRPS18C, MRPS21, MRPS22, MRPS23,
MRPS25, MRPS27, MRPS28, MRPS31, MRPS33, MRPS35, MRPS7, MRTFB, MSANTD2, MSANTD3, MSANTD4, MSI1, MSI2, MSL1, MSL3, MSLNL, MSMP, MSX1, MT-CYB, MT-ND1, MT-ND2, MT-ND4, MT-ND4L, MT1X, MT2A

Transcription factor: EBF3 (EBF transcription factor 3)
